Organism: Danio rerio
Source: FishEnrichr library GO Biological Process 2018
Set type: genes annotated to a Gene Ontology biological process

Genes (51):
sirt7 batf npas4l sf3a3 setd1ba prrc2c vhl ing4 csf3a snrnp70 prdm16 irf4a ap2a1 nop14 pdcd2 angptl2b nap1l4a myca cecr2 plcg1 notch1a tbx16 csf3b pdgfrb jmjd1ca
ncor2 wnt16 armc6 gata2b ptger4a lrsam1 metap2b hdac6 wdr43 notch1b fev il6 kdm2bb nos1 cxxc1a hdac9a hdac1 tgfb3 chd7 tal1 mettl22 ash2l mycb hal cbx8b
meox1

Gene list: hematopoietic progenitor cell differentiation (GO:0002244)
